Gene list: MP_VENTRICULAR_ARRHYTHMIA
Species: Mus musculus
Database: MSigDB 2026.2.Mm, Mammalian Phenotype Ontology
Description: any type of irregular cardiac rhythm originating within the ventricles of the heart
Exact source: MP:0031709

Members (40):
Hrc, Tnnt2, Camk2n1, Lmod2, Ryr2, Fkbp1b, Nebl, Gja1, Casq2, D830005E20Rik, Mto1, Tecrl, Mecp2, Myh6, Rangrf, Calm2, Nos1ap, Nhlh1, Dsg2, Asph, Scn5a, Calm1, Kcna1, Acadvl, Mypn,
Tgm2, Kcne5, Sp4, Scn3b, Obscn, Des, Rapgef4, Tbx5, Kcne3, Prkag2, Rbm20, Bag5, Scn1a, Ppp1r13l, Lamp2
